Relations of Homo sapiens CDK13 in curated interaction databases, through Pathway Commons

CDK13 interacts with ACTC1 (BioGRID) [PMID 30890647]; AIP (IntAct/BioGRID) [PMID 32707033]; ALK (IntAct/BioGRID) [PMID 14968112]; APEX1 (BioGRID) [PMID 28986522]; ARRB2 (IntAct/BioGRID) [PMID 17620599]; BARD1 (BioGRID) [PMID 22990118]; BRD4 (BioGRID) [PMID 32416067]; C1QBP (IntAct/BioGRID) [PMID 16721827, 18480452, 32877691]; CCNF (BioGRID) [PMID 36114006]; CCNK (IntAct/BioGRID) [PMID 26186194, 26748711, 28514442, 32707033, 33961781, 35271311 and 1 more]; CCT3 (IntAct/BioGRID) [PMID 25852190]; CDC37 (IntAct/BioGRID) [PMID 25036637, 26186194, 32707033]; CDK1 (IntAct/BioGRID) [PMID 26496610]; CDK12 (IntAct/BioGRID) [PMID 22939629, 26186194, 28514442, 33961781]; CDK2 (IntAct/BioGRID) [PMID 23602568, 26496610]; CDK4 (IntAct/BioGRID) [PMID 23602568, 26496610]; CDK9 (BioGRID) [PMID 35271311]; CHCHD2 (BioGRID) [PMID 33961781]; CHMP4A (IntAct/BioGRID/HPRD) [PMID 16730941]; CHMP5 (IntAct) [PMID 16730941]; CHMP6 (IntAct) [PMID 16730941]; CNP (IntAct/BioGRID) [PMID 32707033]; DDX23 (BioGRID) [PMID 34079125]; DDX54 (BioGRID) [PMID 33961781]; DHX8 (BioGRID) [PMID 34079125].
CDK13 interacts with DISC1 (IntAct) [PMID 31413325]; DSTYK (IntAct/BioGRID) [PMID 26186194, 28514442, 33961781]; DYNC2I2 (BioGRID) [PMID 26186194]; EDRF1 (IntAct/BioGRID) [PMID 26186194, 28514442]; EEF2 (IntAct/BioGRID) [PMID 25852190]; EFTUD2 (BioGRID) [PMID 28515276]; EGFR (BioGRID) [PMID 28065597]; ESR1 (IntAct/BioGRID) [PMID 31527615]; ESR2 (BioGRID) [PMID 29509190]; EZH2 (BioGRID) [PMID 27634302]; FBXO11 (IntAct/BioGRID) [PMID 26186194, 28514442, 33961781]; FBXO44 (IntAct/BioGRID) [PMID 26186194, 28514442, 33961781]; FGFBP1 (BioGRID) [PMID 33961781]; FKBP5 (IntAct/BioGRID) [PMID 25036637, 26186194, 28514442, 32707033, 33961781]; GNB2 (BioGRID) [PMID 26186194]; H1-4 (BioGRID) [PMID 33961781]; H1-5 (BioGRID) [PMID 33961781]; H2AB2 (BioGRID) [PMID 33961781]; H2AB3 (BioGRID) [PMID 33961781]; H3-4 (IntAct/BioGRID) [PMID 30021884]; H4C1 (BioGRID) [PMID 30804502]; H4C11 (BioGRID) [PMID 30804502]; H4C12 (BioGRID) [PMID 30804502]; H4C13 (BioGRID) [PMID 30804502]; H4C14 (BioGRID) [PMID 30804502].
CDK13 interacts with H4C15 (BioGRID) [PMID 30804502]; H4C16 (BioGRID) [PMID 30804502]; H4C2 (BioGRID) [PMID 30804502]; H4C3 (BioGRID) [PMID 30804502]; H4C4 (BioGRID) [PMID 30804502]; H4C5 (BioGRID) [PMID 30804502]; H4C6 (BioGRID) [PMID 30804502]; H4C8 (BioGRID) [PMID 30804502]; H4C9 (BioGRID) [PMID 30804502]; HADHA (IntAct/BioGRID) [PMID 32707033]; HEXIM1 (BioGRID) [PMID 29845934]; HNRNPL (BioGRID) [PMID 28611215]; HSP90AA1 (IntAct/BioGRID) [PMID 25036637, 26186194, 28514442, 32707033, 33961781]; HSP90AA4P (IntAct) [PMID 28514442]; HSP90AA5P (IntAct/BioGRID) [PMID 26186194, 28514442, 33961781]; HSP90AB1 (IntAct/BioGRID) [PMID 26186194, 28514442, 32707033, 33961781]; HSP90AB3P (IntAct/BioGRID) [PMID 26186194, 28514442, 33961781]; HSP90AB4P (IntAct/BioGRID) [PMID 26186194, 28514442, 33961781]; IKBKG (IntAct/BioGRID) [PMID 26496610]; JPH4 (IntAct/BioGRID) [PMID 28514442, 33961781]; KEAP1 (IntAct/BioGRID) [PMID 26186194, 28514442, 33961781]; KRR1 (BioGRID) [PMID 33961781]; KRT31 (BioGRID) [PMID 34133714]; LARP7 (BioGRID) [PMID 29845934, 33961781]; LIN28A (IntAct) [PMID 34816099].
CDK13 interacts with LNX1 (BioGRID) [PMID 29121065]; MAGEB2 (BioGRID) [PMID 33961781]; MAPK14 (BioGRID) [PMID 22939629]; MKI67 (IntAct/BioGRID) [PMID 26949251]; MOB3C (BioGRID) [PMID 37536630]; MTA3 (BioGRID) [PMID 22939629]; MYCN (BioGRID) [PMID 35013218]; MYO5A (IntAct/BioGRID) [PMID 32707033]; NDUFA4 (IntAct/BioGRID) [PMID 32707033]; NEK3 (IntAct/BioGRID) [PMID 26186194, 28514442, 33961781]; NOP53 (IntAct/BioGRID) [PMID 32707033]; NPM1 (IntAct) [PMID 14968112]; NSUN5 (BioGRID) [PMID 22939629]; NTRK1 (BioGRID) [PMID 25921289]; ONECUT1 (BIND) [PMID 14988562]; PAICS (BioGRID) [PMID 36736316]; PALD1 (IntAct/BioGRID) [PMID 26186194, 28514442]; PHKA1 (BioGRID) [PMID 26186194, 28514442, 33961781]; PIN1 (IntAct) [PMID 26748711]; PLS1 (IntAct/BioGRID) [PMID 26186194, 28514442]; POLR2A (IntAct) [PMID 26748711]; POLR2C (BioGRID) [PMID 34079125]; PPM1B (BioGRID) [PMID 26344197]; PPP1CB (BioGRID) [PMID 36736316]; PPP5C (IntAct/BioGRID) [PMID 32707033].
CDK13 interacts with PRPF3 (BioGRID) [PMID 22939629]; PRPF40A (BIND/IntAct/BioGRID/HPRD) [PMID 15231748]; PSPC1 (BioGRID) [PMID 35271311]; PURG (BioGRID) [PMID 33961781]; RAF1 (BioGRID) [PMID 36244648]; RB1 (IntAct/BioGRID) [PMID 26186194, 28514442, 33961781]; RBM14 (IntAct/BioGRID) [PMID 26186194, 28514442, 33961781]; RC3H2 (BioGRID) [PMID 30209976]; RNASEH1 (BioGRID) [PMID 33961781]; RNF113A (BioGRID) [PMID 35819319]; RNF2 (BioGRID) [PMID 24457600]; RPL13 (BioGRID) [PMID 33961781]; RPL13A (BioGRID) [PMID 33961781]; RPL23A (BioGRID) [PMID 33961781]; RPL4 (BioGRID) [PMID 33961781]; RPLP0 (BioGRID) [PMID 33961781]; RPS16 (BioGRID) [PMID 35271311]; RPS3 (BioGRID) [PMID 33961781]; SKP1 (BioGRID) [PMID 36736316]; SNCA (BioGRID) [PMID 36634849]; SNIP1 (BioGRID) [PMID 30404004]; SPSB3 (IntAct/BioGRID) [PMID 26186194, 28514442, 33961781]; SRP68 (BioGRID) [PMID 35271311]; SRPK2 (BioGRID) [PMID 23602568, 26167880, 33961781]; SRPK3 (BioGRID) [PMID 33961781].
CDK13 interacts with SRSF1 (BioGRID) [PMID 18480452, 33961781]; SRSF3 (BioGRID) [PMID 33961781]; SRSF4 (BioGRID) [PMID 33961781]; SRSF5 (BioGRID) [PMID 33961781]; SRSF6 (BioGRID) [PMID 33961781]; SUGT1 (IntAct/BioGRID) [PMID 32707033]; TERF1 (BioGRID) [PMID 20811636]; TERF2 (BioGRID) [PMID 20811636]; TERF2IP (BioGRID) [PMID 34079125]; TIPARP (BioGRID) [PMID 35439318]; TOP3B (BioGRID) [PMID 35748872]; TRIM25 (BioGRID) [PMID 29117863]; TRIM7 (IntAct/BioGRID) [PMID 32296183]; TRMT44 (BioGRID) [PMID 33961781]; TTC9C (BioGRID) [PMID 26186194]; TUBA1A (IntAct/BioGRID) [PMID 26186194, 28514442]; TUBA1C (BioGRID) [PMID 26186194]; TUBA4A (IntAct/BioGRID) [PMID 26186194, 28514442, 33961781]; TUBB (IntAct/BioGRID) [PMID 26186194, 28514442]; TUBB3 (BioGRID) [PMID 26186194]; TUBB4A (IntAct/BioGRID) [PMID 28514442]; TUBB4B (IntAct/BioGRID) [PMID 26186194, 28514442]; TUBB8 (IntAct/BioGRID) [PMID 26186194, 28514442]; UBE2O (BioGRID) [PMID 34921745]; VIRMA (BioGRID) [PMID 29507755].
CDK13 interacts with WDR46 (BioGRID) [PMID 28514442]; YWHAE (BioGRID) [PMID 35271311]; ZNF2 (IntAct/BioGRID) [PMID 28514442]; ZRANB1 (BioGRID) [PMID 35944360].
CDK13 is in a complex with CCNK (IntAct) [PMID 14681455].